Organism: Mus musculus
Source: miEAA, GO Annotations indirect mature

microRNAs (16):
- mmu-miR-153-3p
- mmu-miR-1894-3p
- mmu-miR-1971
- mmu-miR-1981-5p
- mmu-miR-26a-5p
- mmu-miR-3076-3p
- mmu-miR-324-5p
- mmu-miR-3470b
- mmu-miR-34b-5p
- mmu-miR-433-3p
- mmu-miR-466d-5p
- mmu-miR-466i-5p
- mmu-miR-466k
- mmu-miR-466l-5p
- mmu-miR-764-5p
- mmu-miR-9-5p

microRNA set: symporter activity (GO:0015293)
